7-beta-hydroxysteroid dehydrogenase (NADP+) activity
Canis lupus familiaris, Gene Ontology annotations

Catalysis of the reaction: a 7-beta-hydroxysteroid + NADP+ = a 7-oxosteroid + NADPH + H+.

Identifier: GO:0047022
Parent terms: is a steroid dehydrogenase activity, acting on the CH-OH group of donors, NAD or NADP as acceptor
Aspect: molecular function
Evidence codes: IEA electronic annotation

Genes annotated directly (2):
- HSD11B1 (hydroxysteroid 11-beta dehydrogenase 1): enables, IEA
- HSD11B2 (hydroxysteroid 11-beta dehydrogenase 2): enables, IEA
